GO term: positive regulation of lens fiber cell differentiation
Species: Rattus norvegicus
Database: Gene Ontology annotations
Description: Any process that activates or increases the frequency, rate or extent of lens fiber cell differentiation.
Identifier: GO:1902748
Synonyms: positive regulation of lens fibre cell differentiation; up regulation of lens fiber cell differentiation; up regulation of lens fibre cell differentiation; up-regulation of lens fiber cell differentiation; up-regulation of lens fibre cell differentiation; upregulation of lens fiber cell differentiation
Parent terms: is a positive regulation of epithelial cell differentiation; is a positive regulation of multicellular organismal process; is a regulation of lens fiber cell differentiation
Regulates: positively regulates lens fiber cell differentiation
Aspect: biological process
Evidence codes: IEA electronic annotation; ISO sequence orthology; ISS sequence or structural similarity

Genes annotated directly (2):
- Fgf2 (fibroblast growth factor 2): involved in, ISS; IEA; ISO
- Zeb2 (zinc finger E-box binding homeobox 2): involved in, ISO
